Transcription factor: NR4A2 (nuclear receptor subfamily 4 group A member 2)
Species: Homo sapiens
Database: ChEA3 tissue library, skin
Content: genes co-expressed with the factor in samples of this tissue

Co-expressed genes (300):
NR4A1 NR4A3 ZNF331 PLA2G2A ZFP36 GPR42 RASD1 BTG2 NRARP CSRNP1 SOCS3 DUSP2 FOSB PPP1R1A HAS1 KDM6B FFAR3 SLC25A25 JUNB TRARG1 EGR2 C11orf96 CH507-42P11.8 ADIPOQ ATF3
AOC3 CIDEC CNN2P3 MAP3K8 ZC3H12A STX11 NDEL1 RHOV FOS FBP1 GPD1 PIM3 TRIB1 MEDAG GPR183 BHLHE40 KCNA5 ADAMTS4 TRBV3-2 USP17L1 MYH11 PI16 THBD PLIN1 CH25H
LRG1 HCAR2 PNPLA5 LGALS9DP SLC12A2 NFIL3 RHOB JUND IGHE ATP6V1B1 KRT2 PFKFB3 TAMALIN CRACR2B NAMPT PPP1R12B SOX17 GPT PALMD CASQ2 KRTAP12-3 RGS2 CRIP1 EGR1 HDC
RASSF10 BCL3 DUSP1 ZMYND15 CA6 HLA-DQB2 CTSG NTRK2 APOD CRY2 EGR3 CAT TPSB2 PLIN4 SORBS1 LCN6 GAS2L2 GGT2P KLF4 GPAM CIDEA PAX1 TMEM91 RP5-1052I5.2 AC138647.1
TMEM132C KLF2 ACKR1 ADAMTS9 PPP1R1B CD207 CCL3L3 NRG2 CCL3L1 PLIN5 CDR1 PLVAP VN1R33P MAOB AC006262.11 TPSD1 KRT79 ALPP KRTAP9-11P FAM107A HEPN1 NFATC1 IFNL1 CXCL16 PHGR1
ATP6V0A4 CLDN4 IFNL2 PLN LYPD3 PSORS1C2 RP11-122G18.9 SMOC2 CHMP1B IFNL3 CRAT IL13 CIMAP1B KRTAP5-1 HAS3 LDHD KRTAP26-1 NKD2 IRX6 PDLIM3 KRTAP5-10 KRTAP12-1 KRTAP4-7 PTGDS DUSP8
IER2 KRT10 CHI3L1 IGKV1OR2-2 ACKR3 TSPYL2 DCD NCOA7 RP11-407P15.2 KRTAP3-2 KRTAP10-3 AC087651.1 NEURL3 SPI1 ETS2 PADI1 CHRDL1 PTGER4 ARC SGK2 FADS2 ACACB KRTAP3-1 DTX1 KRTAP10-2
THRSP SH3BP5 HSPA1A KRTAP10-7 CYP4F8 TMEM88 PSAPL1 SIK1 MYH14 PNRC1 SEC14L6 FZD10 PLA2R1 ALOX15B ELOVL3 KRTAP1-4 LELP1 TF GGT6 PIM1 BARX2 TRBV6-1 RP11-344A7.1 KRTAP10-1 CYB5A
AWAT1 CALML3 EDN2 SLC22A31 PER1 TNFAIP3 IGHEP1 TPPP3 CCDC3 TPSAB1 FOLR2 GPX2 TMEM238L THEM5 KRTAP10-11 IL34 SEMA3G GEM CD36 SYNM RP3-431A14.4 CYMP DES TRBV7-8 KRTAP9-3
LLNLF-173C4.2 OVOL1 KRTAP8-1 CYP4F22 EXOC3L4 DGAT2 SLC9A2 RASAL1 MGP KRTAP5-8 ALPG KRTAP10-4 KRTAP9-9 TRBV6-9 NDRG2 KRT71 TCEA3 VSIG8 RP11-402P6.9 ZFP36L1 RORC CREM KRTAP12-2 CEBPE RP11-95M15.2
KRTAP4-6 FA2H ACSBG1 ARID5A CDC42EP4 ZNF750 SLC13A2 RP11-603B24.6 CERS4 ARL14 KLF10 CD83 TPPP ACER1 KRTAP9-4 BAG1 OR7E103P CHI3L2 USP17L4 DGAT2L6 ABC9-43961700F1.1 AQP7 WNT3A DLL1 SNRK
SCGB1D2 EFNA3 TRBV7-7 KRT72 JUN RP11-706C16.13 KRTAP3-3 KRTAP10-10 OTOP2 WNK2 FOSL1 KRTAP1-3 HSPA1B SLED1 MNT NFKBIA ARHGEF15 KRTAP10-9 KRTAP2-1 TRBV6-8 KRTAP4-2 CTSH PARM1 KRTAP13-2 LPCAT3
